# BAG1

Organism: Homo sapiens
Source: miEAA, miRTarBase mature

microRNAs (12):
- hsa-miR-1343-3p
- hsa-miR-138-5p
- hsa-miR-182-5p
- hsa-miR-28-5p
- hsa-miR-34a-5p
- hsa-miR-371a-5p
- hsa-miR-494-3p
- hsa-miR-6742-3p
- hsa-miR-6783-3p
- hsa-miR-6852-5p
- hsa-miR-888-5p
- hsa-miR-939-3p
